GO term: alcohol dehydrogenase (NAD+) activity
Species: Candida tropicalis MYA-3404
Database: Gene Ontology annotations
Description: Catalysis of the reaction: an alcohol + NAD+ = an aldehyde or ketone + NADH + H+.
Identifier: GO:0004022
Synonyms: aldo-keto reductase (NAD) activity
Parent terms: is a alcohol dehydrogenase [NAD(P)+] activity
Aspect: molecular function
Evidence codes: IEA electronic annotation

Genes annotated directly (1):
- ADH1 (Adh1p): enables, IEA
